# Essential fructosuria ORPHA:2056

Organism: Homo sapiens
Source: Enrichr library Orphanet Augmented 2021
Set type: genes associated with a disease
Resource: http://www.orphadata.org/

Genes (101):
TMEM161A, REEP6, HGH1, PARD6A, AIFM1, TKFC, F12, FARSA, ECHS1, DCTPP1, BCAT2, MANEAL, SLC27A4, TM4SF5, CREB3L3, PRAP1, ECI1, NAXE, TACO1, GCDH, HADH, SEPHS2, COMTD1, MRPL12, ECE2,
DECR2, SLC37A4, SAC3D1, ARMC6, TMEM141, PDXP, RIDA, PREB, ACBD4, TUFM, DOLPP1, KHK, DNPH1, ENDOG, MLST8, ACY1, PEMT, MRPS2, LSM4, EBP, HIRIP3, SLC25A1, HINT2, TMEM177, RITA1,
PMVK, SLC25A15, SLC25A10, ACOT7, SLC25A5, C8G, LRRC20, THEM6, HCN3, MRPL38, ECSIT, GALK1, HSD17B6, MPND, MDH2, UQCRC1, NUDT8, NIPSNAP1, STRA13, SHMT1, NDUFV1, SLC25A11, DCXR, AKR7A3, WDR18,
MRPS34, HDDC3, PHB1, APEH, PCYT2, GCHFR, SLC33A2, MRPL2, C19orf73, TPRN, QDPR, GFER, PEBP1, APOC3, TRAP1, FGFR4, PXMP2, HSD17B10, MRPS26, CISD3, CYC1, FOXRED1, GOT1, EXOSC5, MRPL37,
NTHL1
